developmental cardiac valvular defect
Homo sapiens, Rat Genome Database disease ontology annotations

A physical disorder that has material basis in homozygous or compound heterozygous mutation in the PLD1 gene on chromosome 3q26.

Identifier: DOID:0080633
Synonyms: cardiac valvular dysplasia 1; CVDP1; PLD1-related condition; PLD1-RELATED DISORDERS
Parent terms: is a Cardiac Valvular Dysplasia
Evidence codes: IAGP association of genotype and phenotype

Genes annotated directly (2):
- MTHFD1 (methylenetetrahydrofolate dehydrogenase, cyclohydrolase and formyltetrahydrofolate synthetase 1): susceptibility, IAGP PMID:18767138
- PLD1 (phospholipase D1): IAGP from ClinVar; IAGP from OMIM; IAGP from ClinVar PMID:16199547; 3 more
